# iron ion transmembrane transporter activity

Organism: Nakaseomyces glabratus CBS 138
Source: Gene Ontology annotations
Aspect: molecular function
Evidence codes: IEA electronic annotation; IMP mutant phenotype

Enables the transfer of iron (Fe) ions from one side of a membrane to the other.

Genes annotated directly (2):
- FTH1 (Fth1p): enables, IEA
- FTR1 (high-affinity iron permease FTR1): enables, IMP PMID:37490387

Identifier: GO:0005381
Synonyms: iron cation channel activity; iron channel activity; iron transporter activity; transmembrane iron ion permease activity; transmembrane iron permease activity
Parent terms: is a transition metal ion transmembrane transporter activity
Child terms with annotated genes: ferrous iron transmembrane transporter activity (1)
